Organism: Mus musculus
Source: PathWhiz, Enrichment Map gene sets
Note: members projected from human orthologs

Genes (20):
F2 Plg Plat Ggcx F12 F13b F13a1 F5 F9 Klkb1 F11 F10 Vkorc1 Fgg Col1a1 F7 F3 F8 Fga Fgb

Pathway: Tranexamic Acid Action Pathway
Identifier: PW000309
